COMPARTMENTS Curated 2025
Organism: Homo sapiens
Source: Enrichr
Each entry lists proteins located in a subcellular compartment.

BAG6, SGTA, SGTB, UBL4A, GET4 (ER MEMBRANE INSERTION COMPLEX)
OS9, SEL1L, SYVN1, FAM8A1, MARCHF6 (ER UBIQUITIN LIGASE COMPLEX)
EIF1AX, EIF3H, DHX29, EIF1B, EIF1 (EUKARYOTIC 43S PREINITIATION COMPLEX)
EIF2S3B, EIF2S3, EIF2S2, EIF2A, EIF2S1 (EUKARYOTIC TRANSLATION INITIATION FACTOR 2 COMPLEX)
EIF2B5, EIF2B4, EIF2B3, EIF2B2, EIF2B1 (EUKARYOTIC TRANSLATION INITIATION FACTOR 2B COMPLEX)
ABCC4, SLC7A5, ABCB1, SLC38A1, LCT, ABCG2 (EXTERNAL SIDE OF APICAL PLASMA MEMBRANE)
DOC2A, EMC2, TAMM41, ZFYVE1, ATG14, SNX10, GRIPAP1, RPH3A (EXTRINSIC COMPONENT OF ORGANELLE MEMBRANE)
MTPN, ADD1, CAPZA2, CAPZA3, CAPZB, NCAPG, CAPZA1, ADD2 (F-ACTIN CAPPING PROTEIN COMPLEX)
COL16A1, COL14A1, COL12A1, COL9A2, COL9A1, COL9A3 (FACIT COLLAGEN TRIMER)
FCGR3B, CD247, FCER1G, LILRA4, MS4A2 (FC RECEPTOR COMPLEX)
HOOK3, FHIP1B, HOOK2, HOOK1, AKTIP (FHF COMPLEX)
FGB, FGG, FGL1, FGL2, SERPINF2, FN1, THBS1, FGA (FIBRINOGEN COMPLEX)
FZR1, FLOT2, SORBS1, FLOT1, CBL, SLC6A3, CORO1C (FLOTILLIN COMPLEX)
CALCRL, GABBR2, RAMP3, GABBR1, GPR156, RAMP2, GRM1 (G PROTEIN-COUPLED RECEPTOR DIMERIC COMPLEX)
APH1B, APH1A, PSENEN, TMED10, PSEN1, PSEN2, NCSTN (GAMMA-SECRETASE COMPLEX)
MZT2B, MZT2A, NME7, TUBGCP6, BRCA1, TUBGCP4, TUBGCP5, MZT1 (GAMMA-TUBULIN LARGE COMPLEX)
SEH1L, WDR59, SEC13, MIOS, WDR24 (GATOR2 COMPLEX)
SMAD5, STPG4, SMAD1, SYCP1, TNP1 (GERM CELL NUCLEUS)
RMND5A, WDR26, RMND5B, ARMC8, MAEA (GID COMPLEX)
FLNA, GP1BB, GP5, GP1BA, GP9 (GLYCOPROTEIN IB-IX-V COMPLEX)
DPM2, PIGC, PIGP, PIGA, PIGQ, PIGH, PIGY (GLYCOSYLPHOSPHATIDYLINOSITOL-N-ACETYLGLUCOSAMINYLTRANSFERASE COMPLEX)
PIGT, PIGS, PIGU, PIGK, GPAA1 (GPI-ANCHOR TRANSAMIDASE COMPLEX)
CLEC3B, NPM1, SURF6, RRP1B, CDKN2AIP (GRANULAR COMPONENT)
IGFALS, IGFBP6, IGFBP5, IGFBP3, PDGFB, IGF1, PDGFA (GROWTH FACTOR COMPLEX)
ING5, BRD1, BRPF3, MEAF6, KAT6B, KAT6A, KAT7 (H3 HISTONE ACETYLTRANSFERASE COMPLEX)
HAUS8, HAUS5, HAUS4, HAUS7, HAUS6, HAUS1, HAUS3, HAUS2 (HAUS COMPLEX)
COL17A1, DST, ITGB4, EPPK1, ERBIN, PLEC (HEMIDESMOSOME)
SMAD3, SMAD2, SMAD5, SMAD4, SMAD1, SMAD7, SMAD6, SMAD9 (HETEROMERIC SMAD PROTEIN COMPLEX)
TF, HJV, TFRC, TFR2, HFE, B2M, BMPR1A, BMPR1B (HFE-TRANSFERRIN RECEPTOR COMPLEX)
LSM11, SLBP, SYNCRIP, ERI1, YBX1 (HISTONE PRE-MRNA 3PRIME-END PROCESSING COMPLEX)
VPS41, VPS33B, VPS8, VPS11, VPS33A, VPS16, VPS18, VPS39 (HOPS COMPLEX)
IKBKB, PYCARD, TRIM40, CHUK, PYDC1, ERC1, IKBKG (IKAPPAB KINASE COMPLEX)
NLGN2, NLGN4X, DTNB, NLGN3, NLGN4Y, SYT12, LHFPL3, IGSF21 (INHIBITORY SYNAPSE)
DNAH2, DNAI3, DNAH7, DNHD1, DNAH1 (INNER DYNEIN ARM)
IGFALS, IGFBP6, IGFBP5, IGFBP3, IGF1 (INSULIN-LIKE GROWTH FACTOR BINDING PROTEIN COMPLEX)
RAB4B, RAB10, DENND4C, RAB13, MYO5A, SLC2A4, RAB4A (INSULIN-RESPONSIVE COMPARTMENT)
CNGA2, CNGB3, CNGA3, CNGA4, CNGB1, CNGA1 (INTRACELLULAR CYCLIC NUCLEOTIDE ACTIVATED CATION CHANNEL COMPLEX)
IFT43, IFT140, WDR19, TTC21A, TTC21B, IFT122, WDR35 (INTRACILIARY TRANSPORT PARTICLE A)
TRDN, BAG5, JPH3, JPH4, JPH1, JPH2 (JUNCTIONAL MEMBRANE COMPLEX)
KATNAL2, KATNBL1, KATNAL1, KATNB1, KATNA1 (KATANIN COMPLEX)
